# PMC4102598-ppat.1004274.s014.xlsx-Up- Or Down-regulated Gene IDs-Unnamed 7

Organism: Homo sapiens
Source: Enrichr library Rummagene signatures
Set type: gene sets mined from supplementary tables of open-access papers
Resource: https://rummagene.com/

Labelled up (82):
- ANKRD39 (ankyrin repeat domain 39)
- ATP5F1D (ATP synthase F1 subunit delta)
- ATP6V0B (ATPase H+ transporting V0 subunit b)
- BAD (BCL2 associated agonist of cell death)
- BCL2L2 (BCL2 like 2)
- BSCL2 (BSCL2 lipid droplet biogenesis associated, seipin)
- DDX60 (DExD/H-box helicase 60)
- DNAJC25 (DnaJ heat shock protein family (Hsp40) member C25)
- DNAJC25-GNG10 (DNAJC25-GNG10 readthrough)
- EPSTI1 (epithelial stromal interaction 1)
- G0S2 (G0/G1 switch 2)
- GNG11 (G protein subunit gamma 11)
- H2AC18 (H2A clustered histone 18)
- H2AC19 (H2A clustered histone 19)
- HDX (highly divergent homeobox)
- HMOX1 (heme oxygenase 1)
- HRAS (HRas proto-oncogene, GTPase)
- HSPA1A (heat shock protein family A (Hsp70) member 1A)
- HSPA1B (heat shock protein family A (Hsp70) member 1B)
- IFI27 (interferon alpha inducible protein 27)
- IFI27L1 (interferon alpha inducible protein 27 like 1)
- IFI27L2 (interferon alpha inducible protein 27 like 2)
- IFI35 (interferon induced protein 35)
- IFI44 (interferon induced protein 44)
- IFI44L (interferon induced protein 44 like)
- IFIH1 (interferon induced with helicase C domain 1)
- IFIT1 (interferon induced protein with tetratricopeptide repeats 1)
- IFIT1B (interferon induced protein with tetratricopeptide repeats 1B)
- IFITM2 (interferon induced transmembrane protein 2)
- IFITM3 (interferon induced transmembrane protein 3)
- IL11 (interleukin 11)
- IL13RA2 (interleukin 13 receptor subunit alpha 2)
- IL6 (interleukin 6)
- IL7R (interleukin 7 receptor)
- IRF9 (interferon regulatory factor 9)
- ISG15 (ISG15 ubiquitin like modifier)
- KCNMA1 (potassium calcium-activated channel subfamily M alpha 1)
- KDM1B (lysine demethylase 1B)
- LGALS3BP (galectin 3 binding protein)
- LRMDA (leucine rich melanocyte differentiation associated)
- LSM10 (LSM10, U7 small nuclear RNA associated)
- LY6E (lymphocyte antigen 6 family member E)
- METTL26 (methyltransferase like 26)
- MLKL (mixed lineage kinase domain like pseudokinase)
- MNDA (myeloid cell nuclear differentiation antigen)
- MPST (mercaptopyruvate sulfurtransferase)
- MRPL54 (mitochondrial ribosomal protein L54)
- MT1X (metallothionein 1X)
- MT2A (metallothionein 2A)
- MVD (mevalonate diphosphate decarboxylase)
- MZT2A (mitotic spindle organizing protein 2A)
- MZT2B (mitotic spindle organizing protein 2B)
- NHERF2 (NHERF family PDZ scaffold protein 2)
- NOSIP (nitric oxide synthase interacting protein)
- OAS1 (2'-5'-oligoadenylate synthetase 1)
- OASL (2'-5'-oligoadenylate synthetase like)
- PARP14 (poly(ADP-ribose) polymerase family member 14)
- PARP9 (poly(ADP-ribose) polymerase family member 9)
- PINK1 (PTEN induced kinase 1)
- PLAUR (plasminogen activator, urokinase receptor)
- PYHIN1 (pyrin and HIN domain family member 1)
- S100A13 (S100 calcium binding protein A13)
- SAMHD1 (SAM and HD domain containing deoxynucleoside triphosphate triphosphohydrolase 1)
- SCG5 (secretogranin V)
- SDF2L1 (stromal cell derived factor 2 like 1)
- SFXN5 (sideroflexin 5)
- SIPA1L3 (signal induced proliferation associated 1 like 3)
- SLC15A3 (solute carrier family 15 member 3)
- SLC38A2 (solute carrier family 38 member 2)
- SP100 (SP100 nuclear body protein)
- SP110 (SP110 nuclear body protein)
- SP140 (SP140 nuclear body protein)
- SP140L (SP140 like nuclear body protein)
- SPHK1 (sphingosine kinase 1)
- SUN3 (Sad1 and UNC84 domain containing 3)
- TM4SF1 (transmembrane 4 L six family member 1)
- TMEM219 (transmembrane protein 219)
- TSPO (translocator protein)
- UBE2L6 (ubiquitin conjugating enzyme E2 L6)
- VEGFC (vascular endothelial growth factor C)
- WDR70 (WD repeat domain 70)
- ZC3HAV1 (zinc finger CCCH-type containing, antiviral 1)

Study: PMC4102598
